Organism: Homo sapiens
Source: TFLink, small- and large-scale evidence

Targets (1117):
A2M, AANAT, ABCC4, ABCC5, ABCD1, ABCF3, ABHD16A, ABT1, ACAT2, ACE2, ACKR2, ACO2, ACSL6, ACTMAP, ADAP2, ADAT2, ADH4, ADHFE1, ADIPOR2, ADK, ADNP, AFG1L, AFP, AGA, AGO3,
AGPAT1, AGT, AHCTF1, AHI1, AHSG, AJUBA, AKAP9, AKT1S1, ALAS1, ALDH3A2, ALDH6A1, ALDH9A1, ALG10B, ALG1L1P, ALKBH3, ALOXE3, ALS2CL, AMACR, AMBP, AMBRA1, ANAPC13, ANGPTL8, ANKFY1, ANKRD24, ANKS4B,
ANLN, AP1S3, API5, APOA1, APOA2, APOB, APOC3, APOE, APOF, ARFGEF2, ARHGAP24, ARHGEF1, ARHGEF12, ARHGEF2, ARHGEF28, ARID1A, ARL6IP6, ARMC7, ARSB, ARSF, ASB1, ASGR1, ASGR2, ASPSCR1, ATAD3A,
ATP2B4, ATP6V1D, ATXN2L, AURKA, AURKAIP1, AXIN2, BAHCC1, BARHL1, BBOX1, BCL2L2, BCL9, BDH1, BHLHE40, BLOC1S2, BLOC1S5, BLOC1S5-TXNDC5, BLTP2, BMF, BPHL, BPIFB2, BRCA1, BRD2, BUD31, C11orf65, C11orf91,
C14orf119, C15orf61, C19orf38, C2, C20orf96, C2CD2L, C2CD5, C3orf38, C4BPB, C5, C8A, CAAP1, CACYBP, CAGE1, CALU, CAMSAP2, CAPZA2, CATSPERG, CBX1, CBY1, CCDC107, CCDC126, CCDC137, CCDC163, CCDC191,
CCDC192, CCDC28A, CCDC28A-AS1, CCDC51, CCDC59, CCL20, CCN2, CCNG2, CCNL2, CCNP, CCT4, CD302, CDC73, CDK12, CDK2AP2, CDK5RAP1, CDK7, CDKL3, CDKN2AIP, CENPO, CENPU, CERT1, CFAP20, CFAP61, CFAP74,
CGGBP1, CGRRF1, CHCHD2, CHD6, CHMP1A, CHMP4B, CHMP7, CIAO2A, CISD2, CLDN14, CLDN7, CLIC1, CMBL, CMC2, CNOT4, CNOT8, CNST, COA5, COG3, COG6, COG8, COL4A3, COMMD1, COPS2, COPS7A,
COQ10B, COQ4, CORO7, COX15, COX16, COX18, COX19, COX6A1, CP, CPT1A, CRB1, CRK, CRNKL1, CS, CSAD, CSTF1, CTDSP1, CTSA, CUL5, CUTC, CXCL2, CXXC1, CYB5R4, CYP2R1, CYP7A1,
DAAM1, DAGLB, DAPK2, DBI, DCAF11, DCAF7, DCP1A, DCPH1, DCTN3, DCTN6, DCUN1D4, DCXR, DDI2, DDX18, DDX19B, DDX46, DDX50, DDX54, DDX55, DEAF1, DENND4A, DGAT2, DGKA, DHCR24, DHRS11,
DHX8, DIP2B, DLC1, DMGDH, DMXL2, DNAAF10, DNAI1, DNAJA3, DNAJB1, DNAJB12, DNAJC2, DOCK6, DPAGT1, DPP9, DRG2, DSP, DSTYK, DUSP1, DUSP14, DUSP6, DYNLT2, EEF1AKMT2, EEPD1, EFL1, EFNA1,
EGLN2, EIF1B, EIF2AK4, EIF2B4, EIF2S1, EIF3J, EIF4A2, EIF4E2, EIF4G2, ELF2, ELMOD3, ELOA, ELOC, ELP6, EMC4, EME1, EME2, EML6, ENC1, ENO1, ENY2, EPM2AIP1, EPS8, EPS8L2, ERBB2,
ERCC6L2, ERMARD, ERRFI1, ESF1, ESPL1, ESR2, ESYT2, ETV4, EVI5, EXOC3L4, EXOSC10, EXOSC3, F10, F2, F2RL1, FABP1, FADS1, FAM149B1, FAM161A, FAM186A, FAM227A, FAM3B, FANCD2, FARP2, FASTKD1,
FBXO24, FBXO33, FBXO34, FBXO38, FBXW11, FETUB, FEZF1, FGA, FGB, FGFR1OP2, FITM2, FKBP11, FKSG59, FLYWCH2, FMC1, FNTB, FOXN3, FRA10AC1, FTO, FUS, FUT5, FXYD5, FZD3, G3BP1, G6PC1,
GABARAP, GALK2, GALNT3, GALT, GANC, GAPDH, GAR1, GATA4, GATAD2A, GATC, GCHFR, GDF15, GEMIN5, GGA1, GLB1L3, GLOD4, GLRA1, GLRX, GLT8D1, GLTPD2, GMEB2, GMNN, GNG4, GNS, GORASP2,
GPATCH11, GPC6, GPD2, GPI, GPR63, GPRC5C, GPT2, GPX2, GRB7, GSE1, GSTA4, GSTCD, GTF2H4, GTF3C3, GTPBP3, GTSF1L, GUK1, H1-0, H1-4, H2AC6, H2BC5, H3-3A, H3C1, H4C1, H6PD,
HACD3, HAL, HAPSTR1, HAX1, HDLBP, HEATR1, HEATR5A, HEATR5B, HEG1, HEMK2, HERC1, HERPUD1, HES1, HEXIM1, HILPDA, HK1, HLA-DMA, HLCS, HM13, HMBOX1, HMG20A, HMGA2, HMGB1, HMGN2, HMGN4,
HMGXB3, HNF1A, HNF4A, HNMT, HNRNPD, HPN, HRG, HSPE1, HSPE1-MOB4, HTR5A, HUS1, HYAL4, HYPK, IDH1, IFT25, IFTAP, IGSF23, IL1RN, IL4R, IMPA2, INHBE, INTS12, INTS13, INTS4, INTS5,
IP6K2, IPO11, IPO4, IQGAP1, IRS1, ITGAE, ITGB5, ITIH1, KANSL1, KAT2B, KAZALD1, KCNH7, KDM3A, KDM4C, KDM8, KIAA1217, KIAA1328, KIF18A, KIF3B, KLF5, KLHDC8B, KLHL27, KLHL9, KNTC1, KRTAP3-1,
KYAT3, LAMB2, LAPTM4A, LARP1, LARP7, LARS1, LCAT, LDLR, LDLRAD4, LEAP2, LGMN, LGR5, LIAT1, LIN28A, LIN52, LMBR1, LMBRD2, LMO7, LONP2, LOX, LPCAT3, LPXN, LRCH4, LRIG1, LRRC42,
LRRC8E, LSM8, LTBP1, LTBP3, LUC7L2, LYRM7, LZTS3, M6PR, MAF, MAGOHB, MAP1LC3B, MAP3K5, MAP3K8, MAPK8IP2, MASP1, MAST1, MATCAP2, MAZ, MBL2, MCMBP, MDC1, MDH1, MDM4, MDP1, ME3,
MED13, MED22, MED8, MEIS1, MEP1A, METTL13, METTL15, METTL17, METTL25, METTL3, MFSD11, MGST2, MIA2, MIDN, MIF, MIGA2, MIS18BP1, MIX23, MLH1, MLLT3, MLLT6, MMACHC, MMADHC, MMP15, MNX1,
MOB4, MOGAT3, MORF4L1, MOSPD3, MPHOSPH9, MPI, MPP1, MPV17L2, MRGPRF, MRM3, MRPL16, MRPL20, MRPL27, MRPL32, MRPL44, MRPL52, MRPL57, MRPS14, MRPS15, MRPS23, MRPS27, MRPS31, MRPS34, MSH5, MSX2,
MT2A, MTAP, MTERF4, MTF2, MTHFS, MTMR11, MTRFR, MTSS1, MYADM, MYH9, N4BP1, NABP1, NACC1, NAIF1, NAPA, NBEAL1, NBN, NBPF1, NBR1, NCBP2, NCBP2AS2, NCDN, NCOA3, NCOA4, NCOR1,
NDC1, NDUFA12, NDUFAF1, NDUFAF5, NDUFS2, NEDD9, NEK2, NEURL2, NEURL4, NFAT5, NFE2L2, NFIX, NFKBIA, NFKBIB, NFX1, NIBAN1, NIBAN3, NIP7, NIT2, NLGN1, NLGN2, NLN, NME3, NPM1, NR0B2,
NR1D1, NR2F1, NRDE2, NRP1, NRSN2, NT5C3A, NUDT17, NUF2, NUP133, NUP153, NUP210L, NUPR1, NUS1, NXN, OAZ2, OCIAD1, ODAD3, OGT, OIT3, OLA1, OLFM1, OPN1SW, ORC2, ORMDL1, OSBP,
OSBPL6, PAAT, PABPN1, PAM16, PARK7, PARP2, PARP9, PCBP2, PCGF1, PCGF5, PCIF1, PCK1, PCLAF, PCM1, PDAP1, PDE4A, PDGFRB, PDK1, PDK4, PEAK1, PEF1, PERCC1, PEX3, PEX39, PHACTR2,
PHF12, PHF5A, PHF8, PI4K2A, PIK3R1, PIM1, PIP4P1, PIP5K1C, PIPOX, PISD, PIWIL2, PKM, PLD1, PLEKHA6, PLEKHG6, PLG, PLK3, PLPBP, PLXNB1, PMM2, PMS1, PNLIPRP1, PNN, PNO1, PNPLA6,
PNPLA8, POLDIP3, POLK, POLR1F, POLR2H, POR, POU6F1, POU6F2, PPFIA3, PPOX, PPP1CC, PPP2CA, PPP2R3B, PPP2R3C, PPP2R5E, PRKAB2, PRKCI, PRKCSH, PRMT3, PRORP, PRPF3, PRR14L, PRUNE2, PSD4, PSMA2,
PSMB7, PSMC2, PSMD3, PSTK, PTCH1, PTP4A2, PTRH2, PTRHD1, PTTG2, PWWP2A, QTMAN, QTRT2, RAB11A, RAB11B, RAB11FIP3, RAB27B, RAB31, RAB34, RAB4B, RAB5IF, RABGGTA, RAD18, RAD51, RAD54B, RANBP2,
RAPGEF6, RASA1, RASSF1, RASSF10, RASSF4, RASSF5, RBFOX2, RBM23, RBM28, RBM39, RBM42, RBM45, RBMXL1, RBPJ, RCAN1, RCL1, RCN1, RCSD1, REPS1, RER1, RETSAT, RFX3, RGN, RGS20, RGS5,
RHOD, RIF1, RIN2, RIOK1, RMND1, RNASE8, RNASEH2B, RNF10, RNF111, RNF130, RNF138, RNF14, RNF149, RNF19B, RNF220, RNF6, ROCK1, RPF1, RPGRIP1L, RPIA, RPL10A, RPL13, RPL13A, RPL23, RPL23A,
RPL27, RPL27A, RPL37, RPL5, RPL8, RPLP0, RPLP1, RPS12, RPS15A, RPS18, RPS7, RRBP1, RREB1, RSPH3, RSRC2, RSRP1, RTKN, RTTN, RUFY1, RXRB, SACS, SAE1, SARM1, SBDS, SCAMP2,
SCAPER, SCARF2, SCFD1, SCN4A, SCRT1, SCUBE1, SDR39U1, SEC14L5, SEC22B, SEC23B, SEC23IP, SEC31A, SEH1L, SELENOP, SEMA4C, SEPTIN12, SEPTIN2, SEPTIN8, SERINC4, SERPINA11, SERPINE1, SERPINF1, SESN3, SETD5, SF3A3,
SF3B5, SFI1, SFN, SFXN5, SGF29, SGK1, SGO2, SH2B1, SH2D6, SH3YL1, SHFL, SIAH1, SIRT2, SIRT6, SKA3, SLC11A2, SLC13A3, SLC13A5, SLC16A1, SLC16A13, SLC20A1, SLC20A2, SLC25A12, SLC25A23, SLC25A25,
SLC25A33, SLC25A42, SLC27A5, SLC28A1, SLC33A1, SLC35A3, SLC38A10, SLC38A6, SLC39A4, SLC39A7, SLC45A4, SLC4A1AP, SLC5A5, SLC7A6, SLC7A7, SMARCA1, SMARCD2, SMG5, SMG7, SMIM13, SNAP23, SNAPIN, SNRPA, SNRPA1, SNRPB,
SNRPB2, SNX1, SNX17, SOD2, SORBS2, SORBS3, SORT1, SP3, SP5, SPAG7, SPAG9, SPATA1, SPATA2, SPATA33, SPCS1, SPECC1, SPHK2, SPRED2, SPRY1, SRARP, SRC, SRCAP, SREBF2, SRI, SRP14,
SRSF2, SSBP1, SSTR5, ST20, STAM2, STAT1, STAT3, STAT6, STK10, STMN3, STX16, STX16-NPEPL1, STX18, STX3, STYK1, SUMF2, SUN3, SUN5, SUPT7L, SWT1, SYBU, SYPL1, SZT2, TACO1, TAF1,
TAF6L, TANK, TARS2, TBC1D17, TBC1D19, TBC1D22B, TBC1D23, TBC1D8, TBC1D9, TBL1X, TBX15, TBX3, TBX6, TCP11L2, TDRD3, TECR, TEFM, TENT5A, TESK2, TF, TFB2M, TFF1, TFF3, TFG, TFRC,
TGFBI, THADA, THAP7, THOC1, TIGD1, TIGD6, TIMELESS, TIMM22, TIPARP, TK1, TLE1, TLE3, TLE4, TMA7, TMBIM1, TMCO6, TMED1, TMED4, TMEM101, TMEM106C, TMEM18, TMEM186, TMEM212, TMEM217, TMEM230,
TMEM245, TMEM248, TMEM256, TMEM256-PLSCR3, TMEM258, TMEM267, TMEM39A, TMEM52, TMEM70, TMEM79, TMEM87A, TMUB2, TNFRSF21, TNPO1, TNRC18, TOB2, TOMM40, TOMM40L, TOR1AIP1, TPH2, TPP2, TPRG1L, TPT1, TRAPPC3, TRIAP1,
TRIB1, TRIM40, TRIM41, TRIM44, TRIM52, TRIP4, TRMT1L, TRMT61B, TSLIG2, TSSC4, TTC27, TTC3, TTC31, TTC32, TTI2, TTLL13, TTR, TUFM, TUT1, TVP23B, TXNIP, TYK2, TYW1, U2AF2, UAP1,
UBE2B, UBE2D3, UBE2M, UBE2O, UBE2Z, UBE3C, UBR2, UGGT1, UGP2, UGT2A3, UGT2B10, UNC50, UNC93B1, UNK, UQCRC1, UQCRH, USF3, USP38, USP40, USP53, USPL1, UTP3, UTRN, VARS1, VARS2,
VMO1, VMP1, VNN3P, VPS13B, VPS25, VPS51, VPS52, VTI1A, VTN, VWA1, VWC2L, WDCP, WDPCP, WDR25, WDR36, WDR38, WDR6, WNK1, WNK4, WSB2, WWOX, YIF1A, ZBED5, ZBED8L, ZBTB10,
ZBTB37, ZBTB38, ZBTB40, ZC3H6, ZCCHC8, ZCWPW1, ZDHHC12, ZDHHC18, ZDHHC6, ZFHX3, ZFP62, ZFP91, ZFP91-CNTF, ZGRF1, ZKSCAN2, ZKSCAN4, ZMPSTE24, ZMYM1, ZMYND8, ZNF106, ZNF165, ZNF23, ZNF250, ZNF318, ZNF326,
ZNF335, ZNF337, ZNF384, ZNF484, ZNF501, ZNF503, ZNF561, ZNF592, ZNF594, ZNF622, ZNF684, ZNHIT3, ZNRD2, ZNRF1, ZSCAN29, ZSCAN9, ZYX

Transcription factor: HHEX (hematopoietically expressed homeobox)
